Organism: Gallus gallus
Source: Gene Ontology annotations
Aspect: biological process
Evidence codes: IBA biological aspect of ancestor; IEA electronic annotation

Genes annotated directly (3):
- NIPBL (NIPBL cohesin loading factor): involved in, IBA
- NIPBLZ (NIPBL cohesin loading factor Z): involved in, IBA
- NAA50 (N(alpha)-acetyltransferase 50, NatE catalytic subunit): involved in, IEA

GO term: establishment of mitotic sister chromatid cohesion
The process in which the sister chromatids of a replicated chromosome become joined along the entire length of the chromosome during S phase during a mitotic cell cycle.
Identifier: GO:0034087
Parent terms: is a establishment of sister chromatid cohesion; is a mitotic cell cycle process; part of mitotic sister chromatid cohesion
